terminal bouton
Drosophila melanogaster, FlyBase phenotype annotations (phenotypic class, or the anatomical structure affected)

Genes whose perturbation gives this phenotype (22):
- 14-3-3zeta (14-3-3zeta): 14-3-3ζ<2.3> (larval stage) PMID:31412248
- brn (brainiac): brn<fs.107> (larval stage) PMID:30355446
- cindr (CIN85 and CD2AP related): cindr<1> (larval stage) PMID:31412248
- Dys (Dystrophin): Dys<GE20705> PMID:16399704; Dys<E6> PMID:16399704
- egh (egghead): egh<62d18> (larval stage) PMID:30355446
- ema (endosomal maturation defective): ema<f07675> PMID:20194640
- Fmr1 (Fragile X messenger ribonucleoprotein 1): Fmr1<Δ50M> PMID:18280750; Fmr1<unspecified> PMID:25561520; Fmr1<unspecified> (third instar larval stage) PMID:28073926
- futsch (futsch): futsch<N94> (third instar larval stage) PMID:29259219
- hiw (highwire): hiw<ΔN> PMID:16237161; hiw<ND8> PMID:16237161
- jeb (jelly belly): jeb<k05644> (somatic clone, third instar larval stage) PMID:22949158
- NaPi-III (Na[+]-dependent inorganic phosphate cotransporter type III): NaPi-III<21-4> (third instar larval stage) PMID:29259219; NaPi-III<15-1> (third instar larval stage) PMID:29259219
- Neto (Neuropilin and tolloid-like): Neto<109> PMID:24353060; Neto<109> PMID:25723514
- Nlg1 (Neuroligin 1): Nlg1<Δ46> (third instar larval stage) PMID:27838296
- Nrx-1 (Neurexin 1): Nrx-1<273> (third instar larval stage) PMID:27838296
- park (parkin): park<25> (third instar larval stage) PMID:22215442
- Pmm2 (Phosphomannomutase type 2): Pmm2<FS2> (first instar larval stage, increased number) PMID:26940433
- Prosap (prosap): Prosap<8k> (larval stage) PMID:29074576; Prosap<138> (adult stage) PMID:29074576; Prosap<D101> PMID:29074576; 2 more
- stmA (stambha A): stmA<1> PMID:16510714
- TBPH (TAR DNA-binding protein-43 homolog): TBPH<Δ23> (third instar larval stage) PMID:28625517
- unc-104 (uncoordinated-104): unc-104<170> PMID:17643120
- wg (wingless): wg<1> (larval stage) PMID:30355446
- wls (wntless): wls<evi-2> (larval stage) PMID:30355446
